Organism: Homo sapiens
Source: miEAA, NPInter mature

microRNAs (15):
- hsa-miR-371a-3p
- hsa-miR-490-3p
- hsa-miR-320c
- hsa-miR-320d
- hsa-miR-93-3p
- hsa-miR-320b
- hsa-miR-877-3p
- hsa-miR-103a-2-5p
- hsa-miR-1251-5p
- hsa-miR-28-3p
- hsa-miR-652-3p
- hsa-miR-526b-3p
- hsa-miR-4429
- hsa-miR-22-3p
- hsa-miR-186-3p

microRNA set: NXN
